# ZNF785 (zinc finger protein 785)

Organism: Homo sapiens
Source: ChEA3 tissue library, lymphatic
Content: genes co-expressed with the factor in samples of this tissue

Co-expressed genes (300):
DET1, FDPSP7, AC005154.7, ZNF154, CCDC200, PARGP1, PIGBOS1, ZNF550, MLYCD, TMEM191C, RP1-283E3.4, RRN3P3, ZC3H10, POLR1HASP, ZNF383, ZNF345, GUSBP2, RP11-106M3.2, LINC00680, SLC71A3P, TRIM17, RP11-58E21.1, HLA-L, CCDC180, GFOD3P,
RP11-100G15.12, ZNF765, PPP1R9B, RP11-252A24.2, LASP1NB, R3HDM2, PFN1P8, DEFB109B, LRRC37BP1, TEX21P, C2orf92, FBXO24, OR7E126P, CSNK1G1, JRK, CH17-472G23.2, SPDYE15, SPNS1, WASHC2EP, TIMM23B, BMS1P4, GANC, CROCCP2, AC009120.3, NKAPP1,
RFX4, THTPA, RP11-43F13.1, ZNF518A, NOL12, CASP8AP2, ZNF718, RP3-465N24.5, ACYP2, ZFP90, SDHAP1, CD99P1, RP11-128B16.5, RIOX1, LINC01347, GTF2IP12, BMS1P2, EIF4ENIF1, TRGV1, ZNF605, VPS11, WHAMMP3, TPTE2P2, ANKRD20A5P, PDPK2P,
RP11-402G3.5, RP11-6B6.3, MRPS31P5, FIGNL2, CTD-2547E10.6, CFAP99, SUZ12P1, RP11-505K9.4, HCG22, ALG1L2, AC005779.2, ANOS2P, GAPDHS, RP11-574E24.3, AC093642.5, SLC25A51, HSFY2, STPG4, AF011889.5, PIGL, FAM238A, PDZK1P1, PFN1P4, MRPS31P4, ENPP7P1,
INCA1, FER1L5, AC007875.2, CTD-2313N18.7, RP11-123K3.4, SPDYE18, CHMP4A, WASHC2FP, SMIM8, DCP1A, RPL23AP87, NBPF1, ZNF596, GNRHR, ZC3H6, RP11-885B4.2, ARMH4, STARD5, TRPC5OS, RP1-172N19.1, PGBD4P3, RP11-303G3.6, RP11-141C7.2, ANKRD18CP, TSSK1B,
RP11-475I24.9, MIPEPP3, ERICH6, RP11-206L10.8, RP11-392E22.5, CTD-2666L21.1, AC130709.1, GS1-259H13.13, BMS1P7, CHFR, RP11-111F5.5, CCDC179, H2BC1, RBBP4P2, RP11-458D21.5, RP11-402G3.3, AGAP5, RP1-302G2.5, RP11-15H20.8, CATSPERZ, SMURF2P1, AC096579.13, RP5-937E21.8, ATE1OSP, AC068279.3,
RP11-574K11.31, SUGT1P1, ZBTB45, SUGT1P3, RNASE11, RP11-343C2.7, LA16C-306E5.2, TRIM26BP, PDXDC2P, WEE2, CDIPTOSP, MRPL35P3, ERCC4, STRIP1, NBPF11, CSPG4P11, TDH, C6orf47, ZFP41, TAF1, RPL23AP53, CAPN3, NBPF5P, CXorf51B, RP11-343C2.9,
SUGT1P2, TUBA3E, RP11-27I1.4, C16orf82, GPR79P, FAM236A, C10orf143, RP11-146B14.1, PPP1R2B, TUBA3C, HCG27, RP11-894J14.5, DEFB109D, SMIM2, FUT4, RP11-382B18.5, HMGB3P20, ERVK3-1, RP11-84A14.6, AC092835.2, KIF27, AC004381.8, RP11-73B2.6, ZNF969P, CST13P,
NBPF12, RP11-453E17.3, CPT2, CTB-161M19.2, RP11-643G16.4, RPL7P42, AC010547.9, RP3-511B24.5, ZNF512, SERGEF, RP11-795F19.5, SSUH2, FADD, CCDC150P1, CEP164P1, AC006116.20, RP11-262H14.11, TPTE, RP4-614O4.11, VMA12, XX-FW81066F1.2, UBE2Q2P1, TRGV2, SPDYE1, RP11-504P24.3,
MATN1, PRIM2, RP11-295P9.13, RP13-726E6.2, TTC36, AC016582.2, ALX3, OR5BK1P, RP13-33H18.1, RNY4P13, PPP1R2, CSPG4P10, PDPK1, RP11-508N22.9, MRPL46, RP11-690I21.3, ZBTB45P1, PFN1P3, LIAT1, RP11-763B22.3, DCAF8L2, RPS21P4, HERC2P4, TMEM102, OR7E47P,
ADPRHL1, PARG, RP11-407P15.1, RBM4B, ESRRAP2, RP3-461F17.3, RP11-1023L17.1, AC007228.8, RP11-274B21.2, PGAM2, KDM4A, BANP, AC010980.2, KCNJ13, PLGLB1, PRB3, HAUS5, BMS1, POLDIP2, RP11-686G8.1, LINC00674, ZNF761, C20orf204, RP1-37E16.12, ZBED1,
EMG1, SRP54-AS1, RP11-6L6.2, GLUD1P2, BRD3OS, PAIP2, CREB1, RP11-322N21.2, BMS1P3, TMEM191A, ADAM7, LRRC77P, SCAND2P, DNAJB13, NR2E3, IDSP1, E2F4, PSPC1P1, RPL23AP34, NEURL4, BRI3BP, RP11-495P10.10, NUPR2, RP11-384K6.6, RP11-50E11.2
